Organism: Mus musculus
Source: Gene Ontology annotations
Aspect: biological process
Evidence codes: IDA direct assay; IEA electronic annotation; IGI genetic interaction; ISO sequence orthology

Genes annotated directly (3):
- Dyrk1a (dual-specificity tyrosine phosphorylation regulated kinase 1a): involved in, ISO
- Olfm1 (olfactomedin 1): acts upstream of or within, IDA PMID:22992957
- Tmed10 (transmembrane p24 trafficking protein 10): involved in, IEA; ISO

Shown not to apply (1):
Picalm

Further genes annotated to more specific terms (41):
- Ifngr1 (interferon gamma receptor 1)
- Casp3 (caspase 3)
- Chrna7 (cholinergic receptor, nicotinic, alpha polypeptide 7)
- Apoe (apolipoprotein E)
- Gsap (gamma-secretase activating protein)
- Picalm (phosphatidylinositol binding clathrin assembly protein)
- Sorl1 (sortilin-related receptor, LDLR class A repeats-containing)
- Rtn2 (reticulon 2 (Z-band associated protein))
- Lrrtm3 (leucine rich repeat transmembrane neuronal 3)
- Bin1 (bridging integrator 1)
- Rock1 (Rho-associated coiled-coil containing protein kinase 1)
- Abcg1 (ATP binding cassette subfamily G member 1)
- Ifng (interferon gamma)
- Gdpd5 (glycerophosphodiester phosphodiesterase domain containing 5)
- Rock2 (Rho-associated coiled-coil containing protein kinase 2)
- Clu (clusterin)
- Reck (reversion-inducing-cysteine-rich protein with kazal motifs)
- Gga3 (golgi associated, gamma adaptin ear containing, ARF binding protein 3)
- Tnf (tumor necrosis factor)
- Slc2a13 (solute carrier family 2 (facilitated glucose transporter), member 13)
- Epha4 (Eph receptor A4)
- Igf1 (insulin-like growth factor 1)
- Abca7 (ATP-binding cassette, sub-family A member 7)
- Csnk1e (casein kinase 1, epsilon)
- Spon1 (spondin 1, (f-spondin) extracellular matrix protein)
- Adam10 (a disintegrin and metallopeptidase domain 10)
- Rtn3 (reticulon 3)
- Pin1rt1 (peptidyl-prolyl cis/trans isomerase, NIMA-interacting 1, retrogene 1)
- Abca2 (ATP-binding cassette, sub-family A member 2)
- Sp1 (trans-acting transcription factor 1)
- Rtn4 (reticulon 4)
- Pin1 (peptidyl-prolyl cis/trans isomerase, NIMA-interacting 1)
- Rps23rg1 (ribosomal protein S23, retrogene 1)
- Rtn1 (reticulon 1)
- App (amyloid beta precursor protein)
- Ntrk2 (neurotrophic tyrosine kinase, receptor, type 2)
- Prnp (prion protein)
- Gsk3a (glycogen synthase kinase 3 alpha)
- Rela (Rela proto-oncogene, NFKB subunit)
- Efna1 (ephrin A1)
- Hap1 (huntingtin-associated protein 1)

GO term: regulation of amyloid-beta formation
Any process that modulates the frequency, rate or extent of amyloid-beta formation.
Identifier: GO:1902003
Synonyms: regulation of beta-amyloid formation
Parent terms: is a regulation of amyloid precursor protein catabolic process
Regulates: regulates amyloid-beta formation
Child terms with annotated genes: positive regulation of amyloid-beta formation (21); negative regulation of amyloid-beta formation (24)
